positive regulation of secondary cell wall biogenesis
Arabidopsis thaliana, Gene Ontology annotations

Any process that activates or increases the frequency, rate or extent of secondary cell wall biogenesis.

Identifier: GO:1901348
Synonyms: activation of cellulose and pectin-containing secondary cell wall biogenesis; activation of plant-type secondary cell wall biogenesis; positive regulation of cellulose and pectin-containing secondary cell wall biogenesis; positive regulation of plant-type secondary cell wall biogenesis; up regulation of cellulose and pectin-containing secondary cell wall biogenesis; up regulation of plant-type secondary cell wall biogenesis
Parent terms: is a positive regulation of cellular component biogenesis; is a positive regulation of cell wall organization or biogenesis; is a regulation of secondary cell wall biogenesis
Regulates: positively regulates plant-type secondary cell wall biogenesis
Aspect: biological process
Evidence codes: IBA biological aspect of ancestor; IMP mutant phenotype

Genes annotated directly (10):
- ANAC026 (NAC (No apical meristem) domain transcriptional regulator superfamily protein): acts upstream of or within, IMP PMID:25148240 | involved in, IBA
- FLA11 (FASCICLIN-like arabinogalactan-protein 11): acts upstream of or within, IMP PMID:34862967
- FLA12 (FASCICLIN-like arabinogalactan-protein 12): acts upstream of or within, IMP PMID:34862967
- MYB46 (myb domain protein 46): acts upstream of or within, IMP PMID:26011122
- MYB52 (myb domain protein 52): involved in, IMP PMID:18952777
- NAC007 (NAC 007): acts upstream of or within, IMP PMID:25148240 | involved in, IBA
- NAC076 (NAC domain containing protein 76): acts upstream of or within, IMP PMID:25148240 | involved in, IBA
- NAC101 (NAC-domain protein 101): involved in, IBA
- NAC105 (NAC domain containing protein 105): acts upstream of or within, IMP PMID:25148240 | involved in, IBA
- VND1 (vascular related NAC-domain protein 1): acts upstream of or within, IMP PMID:25148240 | involved in, IBA
